# organelle lumen

Organism: Homo sapiens
Source: Harmonizome dataset COMPARTMENTS Experimental Protein Localization Evidence Scores
Set type: cellular component
Association: protein-cellular component associations by integrating evidence from experimental studies
Measurement: association by data aggregation

The internal volume enclosed by the membranes of a particular organelle; includes the volume enclosed by a single organelle membrane, e.g. endoplasmic reticulum lumen, or the volume enclosed by the innermost of the two lipid bilayers of an organelle envelope, e.g. nuclear lumen. (Gene Ontology, GO_0043233)

Genes (991):
NOLC1, RRP1B, RRP1, DDX21, KRI1, NOP58, UTP6, CFAP97, EBNA1BP2, PLPP4, RSL1D1, CTSB, NOC2L, AKAP4, CCDC86, NFKBIE, IP6K1, DNTTIP2, IFI16, ANKRD40, RIF1, CCDC136, PES1, SURF6, SURF2,
RPUSD3, INTS4, ACTL6B, DCXR, RAD51, MRM2, ODF2L, GNL2, MKI67, ZNF519, NDE1, SRFBP1, ACAP2, TBL3, DKC1, NOP56, CRBN, UBTF, NOP53, CDHR3, TUT4, NOP14, XRN2, ACTL9, POLR1G,
ARHGAP11A, SYNJ2, LRRC71, POLR1A, NIFK, TNFAIP1, OSCP1, NUCLEOLIN, RESF1, BMS1, USP36, DDX18, FMR1NB, POLR1F, EXOSC9, PCGF5, GTPBP4, CC2D1A, CDKN2A, MEOX1, ZCCHC7, POLR2F, PDCD11, BYSL, CFAP95,
SUB1, KRR1, USF3, BRF2, RRP15, BCLAF1, GINM1, FNBP1, EIF3F, ZNF507, TCOF1, SPATA32, BRIX1, TTF1, KNOP1, WDR3, NPM1, C10orf95, PUM3, NSRP1, BPGM, ZNF800, ETV4, KDM5D, NSMAF,
NOP2, RIMKLA, MPHOSPH10, FSAF1, C8orf48, SMARCA4, KRT80, SUPT20H, CCDC59, CPS1, ZSCAN1, SLC35F4, EXOC4, HMGXB3, CCDC137, ZNF669, GSTM3, CATSPERQ, FRMD8, CPNE3, LSM7, ATXN7L2, ZBTB43, EEFSEC, NIBAN2,
PDRG1, TREX1, NCF2, PDZD8, OSGIN2, IRAK4, ANKEF1, OTULINL, PDLIM5, ATXN2, CCDC61, IER5, PPFIA3, BUD23, MRPL53, SEPTIN5, NEK1, NPM3, ARFGAP2, TSPOAP1, TRO, CUTC, DUS3L, FIGNL1, SDR9C7,
VWA5B2, PUS7L, MED27, MED21, GLCCI1, ZBTB5, NUAK2, NUAK1, C1orf50, USP28, BNIP2, H1-10, MTDH, DYRK1A, THAP6, HOMER2, CXXC5, ATE1, TSG101, FIRRM, PDIA5, MCEE, OSBP, TXNDC2, PRMT7,
LRWD1, HEATR1, HEATR3, N4BP1, KALRN, ADM, TMEM120B, DHX57, PRMT5, ZNF668, SLBP, GCKR, ZSCAN25, PNKP, CHCHD1, TUB, COX10, RABGAP1L, PPP2R3A, CA13, HEXD, ACTL7A, SPNS1, WDR55, MACIR,
TACC2, IRS1, DNTTIP1, TRA2A, ECHDC3, GFPT1, BHLHE40, ANKS6, ERMP1, ATF3, RPL34, RPL26L1, DIMT1, SLC28A3, ZNF320, ATP8B2, MAGED2, PLK4, PLK1, CCDC34, CCDC38, ENSA, KIF2B, TMEM143, RPS3A,
URB2, ZBTB33, ZBTB37, TRIM41, SREBF2, SMIM8, EHBP1L1, CSNK1D, BMAL2, ZNF354A, HMGN2, HMGN5, MON2, PFDN2, PFDN1, S100A2, ATG10, FAM174C, PEX14, ZNF106, LRCH2, LRCH1, PRKAB1, PJA1, ABCF2,
ABCF3, HIF1A, NOC4L, C19orf25, DCUN1D5, RPS19BP1, TIAM2, GSKIP, ZNF75A, LARS2, ATPAF1, CCBE1, OSBPL3, FAM3A, MT-ATP8, CCDC148, CCDC149, LCORL, OLIG2, NOL6, STAG3, CCT5, SNAP25, SIRT7, SIRT2,
CRYL1, VRK1, COA4, RBM3, HAUS7, UBE2T, SWI5, TSEN15, SNX7, NOL8, DENND5B, RPP30, TCHHL1, RPP38, RPL13A, SLC30A5, HMGA1, MED16, MED12, SNX5, NAA10, SEPTIN7, LY6K, COL13A1, MBIP,
IQGAP3, TXNRD1, LTV1, SMC6, CCDC88C, NCAPD2, ZNF687, METTL5, METTL1, TOX4, ANAPC11, MYC, TRMT1L, ABHD14B, AATF, DTD1, CYB5D2, VSIG4, TEX264, TAF13, GATA3, FRMD4B, HSPA12B, MRPS31, SPC24,
TERB2, DNAL4, NUB1, NFATC3, ATP2B1, GSS, P3H1, NOP16, MIS18BP1, CRACR2A, KDM4A, DTYMK, STK24, CCDC127, GLI3, ORC1, CHLSN, ARFIP2, STARD7, SAMD15, CMAS, PGRMC1, SOCS7, SANBR, PPM1B,
PPM1E, NLK, GON7, RECQL5, RNMT, NFIC, YAP1, FKBP5, GORAB, PIM1, GRAMD2A, CDV3, PRRC2C, PHF12, VGLL4, VGLL3, QTGAL, SPRY3, TGDS, YIPF6, SAPCD2, NFIB, NOM1, ZNF77, ZNF76,
ZNF71, ALDOC, BMPR1B, STAT1, NIN, LINGO2, RPL10A, RRS1, CRAMP1, HTRA2, RPL21, RPL26, SNAPIN, SEPHS2, TMEM42, DMAC2, RPN1, SRPK2, DAP3, TTK, ARMC9, HJURP, ACSL5, AP1AR, NEURL4,
ACTA2, SP110, RBL2, BCAM, HS1BP3, STX16, STX17, LSM3, RSPH4A, SLC1A3, LPIN1, ZMYM4, XKR4, ELAVL1, PHRF1, MLH1, CRY1, TMA7, PIGR, PIGO, TIMCC, SRSF9, SRSF5, NDRG4, MYBL1,
FAM32A, DNAJC8, DNAJC6, RNF157, DDX46, DDX47, DDX49, SNRPA, ATP9A, RRP36, SMPDL3A, SHC1, SERGEF, TAOK2, ANGPT4, CDK5RAP3, EIF2B5, RETSAT, RRN3, ZNF16, DTL, ATP6V1F, GCLC, BTN3A3, NELL2,
RAE1, ARID3A, ZCCHC2, ZCCHC9, PARP2, CYB5R1, BCAR1, LURAP1L, SIX1, MCM10, CAMK4, SLFN13, RCOR3, PTMS, GOLGA3, ABCC4, ABCC8, BAZ1B, NUSAP1, CD2, SEPTIN2, TIMM13, UBLCP1, PRSS12, ING1,
SUMO1, POLR2G, RBMX2, ULBP3, TMA16, MRPL3, MRPL4, SH3PXD2B, FAR2, MTMR4, TACSTD2, DEPDC1, IWS1, TRMT5, TRMT6, A2M, PODXL, TIFA, RPL19, RPL18, RPL13, ICE2, STXBP1, DEPDC7, UTP23,
HMCN1, RPS11, MLLT1, THUMPD3, RBBP5, RBM34, RBBP8, RBBP9, ATP6AP2, FEZ2, IFI27L2, RMC1, HINT3, RNASEH1, DMP1, KCNC4, ZSWIM1, LRP12, INO80C, INO80E, WASL, TRIM68, STAR, REXO4, REXO2,
LTBP1, TFPT, TLE1, LSM14B, SIGIRR, TNFRSF21, TRIM52, DIAPH3, KIF3B, CAGE1, C22orf46P, ATRX, RPS23, RPS26, C2CD4B, RABAC1, PHF2, GNL3L, TMEM131L, GAR1, GTF3C1, SPATA2, SRP54, PHAF1, SLAIN2,
FAM193B, BCL2L1, CKAP5, PAGE1, CTTNBP2NL, PFKL, PHF6, CLDND1, COQ5, PHF3, FBXW10B, FBH1, ZCCHC10, DDX24, RNF125, MRPL17, KLK10, PTDSS2, THYN1, SSB, ZNF593, MRI1, HELQ, ANKFN1, RAB29,
DAB2, SFR1, ZNF428, NUP155, NUP153, LIAT1, ZNF146, ZNF140, MS4A8, TEKT2, CDCA8, KXD1, DHX9, EFCAB7, MYBBP1A, HEATR5B, BMAL1, S100A13, TYMSOS, BTNL8, PXMP4, PRSS8, GPBP1, KIF9, OTUD7A,
PSMD1, KDM7A, RNF111, ZC3H14, UTP3, STON2, EDN1, AHDC1, MALT1, ZFAND2B, MAN1A2, CERS5, ATP2C1, TRAPPC11, MXI1, TBC1D13, GLOD4, ACVR1, ZNF622, FEN1, RPL3, RPL5, RPL4, RPL9, RPL8,
EEF1D, MPND, FOXJ2, CIPC, OARD1, ZSCAN16, SMIM20, ZNF787, RNFT1, PCNX4, SCML1, SCML2, SUPT16H, EDF1, MRPS18C, VPS25, C1orf159, MKRN2, ABTB1, FOXM1, PSMD10, RDM1, GPR157, EZR, ACTN4,
ACTN1, ACTN2, ZNF415, RIN2, HDDC2, KLHDC4, SERPINB1, OSR1, KLHL18, CAPS2, ANAPC5, NSD2, AGPS, EEIG2, CHMP6, KCTD17, FAM204A, WDR18, WDR12, EFCAB14, EFCAB13, ADIPOR2, REG1B, REG1A, OPTN,
FKBP14, SORBS1, MCL1, TTC27, TTC28, TP53I3, PIMREG, CCDC175, LRRC23, LYAR, PTPN18, ERGIC2, FKBP15, FBXO11, CDC42EP3, RSRC2, MGA, MPHOSPH6, MPHOSPH8, LAMB3, DYNC1I2, PCSK7, NDEL1, ILF3, MAP1S,
STEEP1, PHACTR2, PSMD13, WDCP, DCTN3, TSR2, ARL2, RBM28, KBTBD2, KBTBD7, TPPP3, CAMSAP1, PPIB, PPID, RRP8, LRRC7, DCTN6, SPTY2D1, KDM2A, NTMT2, CCDC106, SGF29, EXOC3-AS1, CAMLG, MAP2,
LRP4, MKNK2, ZNF275, ZNF276, ABCB8, AGAP2, TXN2, RPL7A, H1-2, MRPS9, AEN, TAF4B, CYTH1, NLE1, SIPA1, TRIM3, ZFHX4, MOB2, EXOSC10, LEUTX, SOS1, CAB39, USP6NL, RPAP2, PNO1,
RPAIN, PWP1, PWP2, AFF4, CTSV, FANCG, UBXN11, IDI1, RYK, RTF2, MAP3K9, MDN1, MED8, SLIT2, XPO6, IQSEC1, EEF1B2, STN1, STAG2, NRG2, SNX15, SNX16, POFUT1, AMPD3, UTP18,
EN1, ELL3, POLR1B, TRAF6, RCN2, GPRC5B, SMARCB1, SUCO, CSTB, AXIN1, PITX1, RUSF1, KIF1B, GALNT6, CRELD1, BPTF, DNAH5, DDX55, DDX51, DDX50, DDX52, RIOK1, ALG14, ESF1, SLC38A10,
KCTD6, NXF1, SS18L2, ZNF404, DDAH1, SPIN4, POPDC3, ZNF397, AFG2B, SGMS1, C2CD2L, TXN, PAPSS1, DCAF10, DCAF13, DPH6, MED12L, TOP2A, S100A3, TPCN2, ACAT2, PPP1R7, NOVA1, PSTK, PRDM10,
CAPG, CHD2, CHD3, RASSF4, MYO10, MRPL23, CDK12, MMP24, PELP1, CDKN1B, LARP4, RAPGEFL1, RNF8, SMDT1, C1D, METTL25B, GET3, LBX2, CSKMT, B3GNT5, DNAJA2, RAC1, LARP4B, NBEAL1, PRDM1,
C12orf43, DNHD1, KANSL3, TRIB3, MIF4GD, MEAK7, ARID5A, FLOT2, IDH3G, CMSS1, FTSJ3, MYL5, CFLAR, DPYSL2, ATG4A, BEGAIN, ZC3H15, THSD4, ETV6, BORA, MAP2K5, PBDC1, CLEC16A, VPS50, FGF5,
SLC19A2, MRTO4, PBXIP1, MTCL2, C11orf68, TRDMT1, SPATS2L, DTWD1, ATP5PD, ACADVL, MRPL40, APBA2, CDCA7L, ALAS1, LIG1, TMEM187, USO1, AKAP11, ABHD3, UTP11, DNAJC28, PPDPF, CALML5, ZFP64, WDR74,
ZNF670, RIOX2, PDCD7, NUFIP1, MIX23, VCF1, UBFD1, SCAF11, CFAP36, ATOSB, ATOSA, VILL, NSUN5, CDC5L, TCEA1, ERICH1, SMAD7, PHLDA2, LRRC40, LRRC47, PYCARD, VAX1, THAP12, RREB1, TFAP2C,
TMCC1, CCM2, COIL, MARCKS, SPG11, LLGL1, FNDC9, XPC, PPCS, OSER1, NCKAP5, UBR3, AGPAT4, PTPN6, EVC, MSL3, SYTL3, DGAT1, CECR2, TICAM1, GALNT11, SCAND3, TEX35, SMG6, CPT2,
HOMEZ, INPP5J, BARD1, NOL11, EIF3A, EIF3L, KIF18B, KRABD3, GSTO1, GSTO2, GRWD1, ZBED5, DDX10, APOL6, STOX1, IPO9, SLC7A5, PARN, PRRX1, SKP2, INCENP, TULP3, TBCA, AK9, WDFY3,
TBC1D20, FADS3, CMPK1, TMX1, AKR1A1, FSTL5, USP37, NGDN, MMP9, CERCAM, STARD13, PAFAH1B2, PELO, GREB1L, DLG3, PSPC1
